ZNF425 (zinc finger protein 425)
Homo sapiens, ChEA3, Enrichr query co-occurrence library

Content: the 300 genes that most often appear with the factor in gene lists submitted for enrichment analysis

Co-occurring genes (299):
EGR1, GDF15, NCOA3, ATF3, FBXO32, TP53INP1, DDIT4, H2AC6, LRIG1, FOS, CDKN1A, BCL6, HHAT, TSC22D3, DDIT3, VSIG2, KLHL24, GADD45B, KRCC1, BMF, TRIB3, CITED2, TXNIP, ZNF786, BTG2,
BHLHE40, PNRC1, RHOB, CCNG2, SLFN5, YPEL2, HOOK2, SERPINB8, HMOX1, YPEL5, DUSP5, PDPK1, ARRDC4, BTG1, ID2, PPP1R15A, ID1, CEBPB, NDRG1, ADM, SMIM29, ATOSA, NEURL1, THBS1, PTP4A3,
H2BC21, PMAIP1, ZNF398, KLF4, POPDC1, DHRS3, MXD1, DEPP1, BAMBI, CREBRF, JUN, SESN2, SERTAD1, PKN1, IRS2, PHLDA1, PCK2, IFIT1, SMIM14, H2BC5, EPHA4, CHAC1, TNFAIP3, HBP1, PLK2,
MLF2, TCP11L2, LURAP1L, CTDSP2, GADD45A, SORBS2, VEGFA, ZNF862, DUSP12, MXI1, IRF7, CDKN1C, JUNB, DHX8, CALCOCO1, ITM2C, CADPS2, CHEK2, SERPINE1, GATD3, RPS6KA2, LFNG, PRKCSH, COLEC11, TNFSF10,
ASNS, POLR1G, SLC38A1, ARID5B, DPYSL2, RGS2, CXCL8, CSRNP2, FAM43A, ZNF467, ABTB1, FOSB, TSC22D1, SLC7A11, CCN2, NABP1, MELTF, UNC5B, PIK3IP1, TP53I3, JUND, DDR2, RND3, YPEL3, PTK2B,
ZNF608, PINK1, SOX4, TRIB1, MYC, CBLB, SATB1, HSPA1A, FRAT1, OPTN, KDM7A, SQSTM1, CAVIN1, HEXIM1, JMY, CELSR1, THBS3, MTHFR, SERPINI1, PBX1, CCN1, ABCA1, ERRFI1, DUSP4, IFIT2,
HECA, FGFR1, SGK1, IFIT3, LSMEM1, ARHGAP42, BEX2, JDP2, MATN2, ANKRD1, JAG1, ID3, NUPR1, FTH1, KLF9, METAP2, PIGU, SRGAP3, RNF144B, RND1, TUFT1, SYNM, PPM1H, ZKSCAN1, ABTB2,
TENT5C, CXCL10, EFNB2, HERPUD1, MKNK2, H4C8, TUBA1A, NATD1, IFI6, MAFB, MXD4, ORAI3, IRF1, CD82, BCL2L11, DLEC1, SESN3, DNAJB9, DPYSL3, BBC3, SERPINE2, POLR1B, HOOK1, FOXO3, OSER1,
YPEL1, HBEGF, CADM1, PCDHB16, AURKB, ENC1, TM7SF2, TP53, IQCN, NIBAN1, OASL, ZFP36, STC2, EDN1, PRICKLE1, LONP1, ISG20, PLPPR3, RTN2, CCND1, MAFF, SEMA6A, ETV5, CPA4, PXDN,
ABAT, NREP, CIRBP, SDSL, SLC2A3, ICA1, SRCAP, LTBP1, BCL3, EFNA2, KDM5B, RSAD2, KLF10, FEM1C, FN1, MAN1C1, INSIG1, SESN1, CYFIP2, MRPS7, RSRP1, DYRK1B, ZC3H6, ERMAP, CCDC92,
IRAK2, CPAMD8, ERBB3, CYB5D2, KAT6B, TRIM2, CSF1, IGFBP3, ESYT2, INKA2, ZNF503, AFF3, RIN2, ZCWPW1, AKAP12, TNS3, IFRD1, ELL2, ARRDC3, TNFRSF19, PLAU, BNIP3L, MX1, NEDD4L, RFX3,
IFI27, LAMB3, PRNP, LGALS12, ATL1, PGF, ABHD4, H1-0, AMIGO2, ABCB1, TGIF1, RASD1, IRS1, HES6, HMGCL, FRY, PGM2L1, MAP1LC3B, SIPA1L2, ICAM1, PRDM1, INHBE, ATF4, TTLL1
